ZNF831 human tf ARCHS4 coexpression
Homo sapiens, Enrichr library ARCHS4 TFs Coexp

Set type: genes whose expression correlates most with the named gene across public RNA-seq samples
Resource: http://amp.pharm.mssm.edu/archs4

Genes (299):
ABCA7, AC013264.1, ACAP1, ADCY7, ADGRE5, AKAP13, ANKRD44, AOAH, APBB1IP, ARHGAP25, ARHGAP27, ARHGAP30, ARHGAP4, ARHGAP45, ARHGAP9, ARHGEF1, ARHGEF18, ARL4C, ARRB2, ATM, ATP2A3, ATP8B2, B2M, BCL11B, BTG1,
BTN3A1, BTN3A3, C11orf21, CACNA1I, CARD11, CARD8, CARMIL2, CASP1, CASP8, CCDC69, CCDC88B, CCDC88C, CD247, CD28, CD37, CD3D, CD3E, CD3G, CD4, CD48, CD5, CD52, CD53, CD6, CD7,
CD8B, CDC42SE1, CLEC2D, CORO1A, CORO7, CSK, CTB-133G6.1, CTD-2207O23.3, CTSS, CXCR5, CYLD, CYTH1, CYTH4, CYTIP, DEF6, DENND1C, DENND2D, DGKA, DGKZ, DNAH1, DOCK10, DOCK11, DOCK2, DOCK8, DPEP2,
E2F3P1, EML3, ERAP1, ETS1, EVI2A, EVI2B, EVL, FAM53B, FAM78A, FCMR, FGD3, FGR, FLI1, FMNL1, FYB1, FYN, GBP2, GIMAP1, GIMAP1-GIMAP5, GIMAP4, GIMAP5, GIMAP6, GIMAP7, GIMAP8, GMIP,
GPR174, GPRIN3, GPSM3, GRAPL, GRK2, GRK6, GVINP1, GZMK, GZMM, HCLS1, HECA, HIVEP2, HLA-A, HLA-B, HLA-C, HLA-E, ICAM3, IKZF1, IKZF3, IL10RA, IL16, IL17RA, IL27RA, IL2RB, IL2RG,
IL4R, IL7R, INPP4A, INPP5D, IPCEF1, ITGA4, ITGAL, ITGB2, ITK, ITPKB, JADE2, JAK1, JAK3, JAML, JUNB, KCNA3, KLF13, KLF2, KLRC4, KLRK1, LAPTM5, LAT, LCK, LCP1, LCP2,
LDLRAP1, LEF1, LENG8, LFNG, LIMD2, LIME1, LRCH4, LSP1, MAP3K1, MAP3K3, MBNL1, MLLT6, MOB3A, MYO1F, MYO1G, NBEAL2, NCKAP1L, NFATC2, NLRC3, NLRC5, NLRP1, NOP53, NOSIP, OGT, OXNAD1,
P2RY8, PACS1, PARP8, PARVG, PASK, PBXIP1, PCSK7, PGGHG, PIK3CD, PIK3IP1, PIK3R5, PLCB2, PLEKHA2, PPM1M, PREX1, PRF1, PRKCH, PRKD2, PSD4, PSTPIP1, PTK2B, PTPN22, PTPRC, PTPRCAP, PTPRJ,
PVRIG, PYHIN1, RAB43, RAC2, RASA3, RASAL3, RASGRP1, RASGRP2, RASSF3, RASSF5, RBL2, RCSD1, RESF1, RGS14, RIPOR2, RNF166, RNF213, RNF44, RNPEPL1, RP11-1094M14.8, RP11-564A8.8, RP11-686D22.10, RPL23AP3, RUNX3, S1PR4,
S1PR5, SAMHD1, SAP25, SASH3, SCML4, SELL, SELPLG, SEMA4D, SEPTIN1, SEPTIN9, SETD1B, SH2D1A, SH3BP1, SIGIRR, SIPA1, SKAP1, SLAMF1, SLC7A6, SLFN5, SMAP2, SMCHD1, SNRK, SNX20, SORL1, SP100,
SP110, SP140, SPOCK2, SSH2, STARD5, STAT5B, STAT6, STK10, STK38, STK4, SUN2, SYNRG, SYTL1, TAGAP, TAP2, TBC1D10C, TC2N, TCF7, TEP1, THEMIS2, TMC6, TMC8, TMEM63A, TNFRSF14, TRABD2A,
TRADD, TRAF3IP3, TRANK1, TRAPPC10, TRAV13-2, TRAV20, TRAV23DV6, TRBC1, TRBC2, TRBV24-1, TRBV3-1, TRBV5-4, TSPYL2, TXK, TXNIP, UBASH3A, VAV1, VSIR, WAS, WIPF1, ZAP70, ZC3H12D, ZNF276, ZZEF1
